DG(20:3n9/0:0/22:2n6)
Homo sapiens, Harmonizome dataset HMDB Metabolites of Enzymes

Link: http://www.hmdb.ca/metabolites/HMDB56242
Set type: metabolite
Association: protein-metabolite associations by manual literature curation
Measurement: association by literature curation

Genes (108):
AGK, AKAP13, ARAF, ARHGAP29, ARHGAP45, ARHGEF2, ARHGEF28, AWAT1, AWAT2, BRAF, CDC42BPA, CDC42BPB, CDC42BPG, CDIPT, CDS1, CDS2, CEL, CHPT1, CIT, DAGLA, DAGLB, DEF8, DGAT1, DGAT2, DGAT2L6,
DGKA, DGKB, DGKD, DGKE, DGKG, DGKH, DGKI, DGKK, DGKQ, GAL3ST1, GMIP, KSR1, KSR2, LIPC, LIPE, LIPF, LIPG, LPL, MOGAT1, MOGAT2, MOGAT3, MYO9B, PCYT1A, PGS1, PITPNM1,
PLCB1, PLCB2, PLCB3, PLCB4, PLCD1, PLCD3, PLCD4, PLCE1, PLCG1, PLCG2, PLCH1, PLCH2, PLCZ1, PLEKHM1, PLEKHM3, PLPP1, PLPP2, PLPP3, PNLIP, PNLIPRP1, PNLIPRP2, PNLIPRP3, PNPLA2, PNPLA3, PNPLA4,
PRKCA, PRKCB, PRKCD, PRKCE, PRKCG, PRKCH, PRKCI, PRKCQ, PRKCZ, PRKD1, PRKD2, PRKD3, RAF1, RAPGEF2, RASGRP1, RASGRP2, RASGRP4, RASSF1, ROCK1, ROCK2, SGMS1, SGMS2, SLC27A1, STAC3, TNS2,
TRPC3, TRPC6, TRPC7, UNC13A, UNC13B, UNC13C, VAV2, VAV3
